# Increased Circulating HDL Cholesterol Level MP:0001556

Organism: Mus musculus
Source: Enrichr library MGI Mammalian Phenotype Level 4 2024
Set type: genes associated with a phenotype
Resource: http://www.informatics.jax.org/

Genes (197):
Rfc1, Slc46a3, Shh, Rbm14, Bmal1, Ydjc, Scp2, Alg8, Btbd9, Il12a, Rab43, Tchp, Trh, Slc3a1, Cdca8, Reg3g, Adcy2, THUMPD3-AS1, Pdcd6ip, Fto, Rnf10, Soat1, Ffar4, Mettl22, Clock,
Nxn, Anapc15, Tmem129, Trpm1, Slc9a9, Ggps1, Lonp1, Mdk, Cyp7a1, Fndc7, Rbl2, Fgf20, Cav1, Lpl, Sstr1, Pdzk1, Nodal, Edem1, Smpd1, Lpin1, Esr1, Gfpt1, Rars2, Npy5r, Rhpn1,
Fbxo9, Fstl1, Apoe, Apmap, Map3k10, Rgs4, Duox2, Acads, Cpe, Rapsn, Trappc9, Ntf5, Pacrg, Dntt, Tm9sf4, Fam186b, Firrm, Snx6, Arrb2, Abcc2, Phf8, Ska2, Hbs1l, Col4a5, Vps33b,
Hsf2bp, Taf2, Plxnc1, Slc10a3, Mcu, Rnf25, C4bp, Elk3, Zbtb24, Gemin4, Nisch, Med23, Fgf10, Ncapd3, Elmod2, Usp11, Kif13b, Ldlr, Spryd3, Stx2, KIAA1958, Brwd1, Pcsk2, Cybrd1, Bscl2,
Slc5a5, Aqp3, Adss2, Sdc1, Ltk, Nab1, Lipg, Brd9, Irgq, Irs2, Grm3, Cdc42, Crygs, Smyd2, Nras, SERF1A, Apof, Alms1, Elovl5, Hnf4a, Rexo2, Duoxa2, Resp18, Cxcl9, Cacng3,
Adipor1, Mocos, Sla2, Cd36, Scarb1, Ap2a2, Padi3, Tnfsf4, Aspm, Eps15, Cib2, Uts2, Kash5, Cps1, Rnf14, Slc24a4, Ercc8, Cfap119, Tbx22, Il13, Mettl16, Tmem51, Soat2, Zfp532, Hsd11b1, Aspn,
Snx15, Cyp17a1, Dnase2b, Ferry3, Abcg2, CCL15, Ptpn23, C4ORF19, Serpinb2, Aqp1, Acan, Apoc2, Flvcr2, Dgkk, Lipc, Tmem87b, Impact, Lrba, Cebpa, Dsg1a, Gpr12, Nelfcd, Ntrk2, Ankrd11, Lrrk1,
Trip13, Wdr45, Bbs4, CHRFAM7A, Hspa5, Zc3h13, Rec8, Nr1d1, Zmym4, Rhag, GULOP, Gimap6, Kctd1, Lepr, Mgst1, Adamts16, Atp11c, Lep, Cyp19a1, Cspg4, Eftud2
